Transcription factor: ZNF195 (zinc finger protein 195)
Species: Homo sapiens
Database: ChEA3 tissue library, circulatory
Content: genes co-expressed with the factor in samples of this tissue

Co-expressed genes (300):
AC104651.2, FANCM, ZNF260, AP000866.1, FBXL13, RPL9P30, HDAC1P2, ZNF737, OSGEPL1, SLC18A1, RP11-407P15.1, RBBP4P1, AC004980.9, RP11-195B21.3, RP11-278C7.1, ANKRD20A1, RP1-37E16.12, VDAC1P11, RP11-759L5.2, LIPT1, RP11-382J24.2, RPS3AP32, RPL21P134, ANKFN1, RPS7P15,
CACNG2, GYG1P3, GRM5, SYF2P2, GLRA2, ZFP1, DENND10P1, PSMD8P1, ATP5MC2P1, FDPSP8, ATP5MC2P4, ATP8A2P3, CTC-454I21.3, RP11-665C16.1, GYG1P1, RP11-29O13.1, CTD-2270N23.1, RPS3P7, AP1B1P1, INSL4, CNOT7P1, ST13P10, ANKRD20A4P, RP11-477G18.2, RP11-744K17.8,
RP11-1072C15.1, LDHBP2, YWHAZP5, BRD7P2, SRP72P2, SYCP2L, THAP9, RP11-560B16.5, PRMT8, SNX6P1, KRT18P7, H2AZP3, CLIC1P1, RP11-356M20.2, SINHCAFP1, CTD-3145H4.1, SLC6A2, SEPTIN7P1, ATP6V0E1P2, FABP5P2, POU5F1P5, RP3-467N11.2, AP000654.5, MRPL30P1, TPTE2,
OSTCP2, DUTP1, ZP2, PKD1L3, TMPRSS15, USP8P1, ZNF876P, AF196972.4, C4orf50, TRIM60P14, RP11-144O23.8, MED15P7, HNRNPA1P58, LYPLA1P3, RP11-204C16.4, RP11-456J20.1, OR7A5, GAPDHP24, HAUS1P2, GLRX3P2, CTD-2666L21.1, RP11-134K13.2, RPL7P15, SEPTIN7P5, RP11-56B16.2,
RP3-455H14.1, ST13P11, PSMD12P1, RP11-417L14.1, HDX, HNRNPA1P39, ANKRD20A2P, RPLP0P7, TPTE, SPINK5, RPS3AP14, RPS7P5, ERHP1, WSCD2, UBE2NP1, HMGB1P42, RP11-156F23.2, RP11-760D2.13, TUBBP5, AKAP17BP, CTC-512J14.5, RP5-837M10.1, RPL3P12, RP11-77G22.2, RPL7P56,
FDPSP3, RP11-84C10.1, TUBAP4, EIF4EP5, RP11-213G2.5, ABCD1P2, RP11-1166P10.6, RP11-42O15.2, RPS4XP1, ST13P5, CTC-523E23.10, RP11-449L13.2, HSPA8P7, VPS26AP1, CTB-1144G6.5, RNASEH1P2, RP11-1084J3.1, DSG4, RP11-1021N1.1, RBISP1, HMGB1P26, AD000091.3, RPL13AP17, FDPSP1, CELA3A,
KRT18P37, MED28P8, THAP12P5, OR4F17, NLRP13, SDAD1P3, VPS35P1, DPY19L2P4, SEPTIN7P4, CD46P1, AP000275.64, RP11-429P7.1, OR4F4, RP11-812E19.5, HMGN2P19, XXBAC-BPGBPG24O18.1, OR11K2P, RBMS2P1, OR4F5, AP000593.5, SEPTIN14P1, RP11-400K9.2, RP11-170L3.7, RP11-321L2.3, RP11-486M3.2,
AC011998.2, IGHV3-16, ARL2BPP6, SEPTIN14P24, MTND2P31, RP11-359P18.1, RPL23AP29, HMGB1P48, SPAG11A, OR5AZ1P, GLULP6, HNRNPA1P41, HNRNPA1P73, RP11-552J9.9, DNAJA1P1, COX6A1P3, RPS7P13, PON1, MAGOH3P, CTD-2410N18.1, AC092573.2, RP11-397E7.1, RP11-405A12.1, SDAD1P2, RP11-23E10.4,
RP11-500M8.6, RP11-1036F1.1, NANOGNB, RP1-309K20.6, TBC1D26, AC073465.1, NPM1P28, EEF1GP4, KIF4B, RPS3P6, RPL7P24, RPL23AP85, C14orf39, RP11-90E9.1, SPCS2P3, LILRP1, RBBP4P5, ALDOAP1, PPIAP19, TUBBP6, RP11-760D2.10, PAICSP3, RP11-697N18.2, RP11-651P23.2, SUMO2P20,
AC009263.2, SLC25A5P5, AC064850.4, RP11-809H16.3, TADA1, RP11-379B18.1, PSAT1P1, PSMC1P11, HNRNPDLP2, RP11-101E3.5, CYP51A1P1, PTPN2P1, RP11-142C4.4, AC108039.1, PRSS55, YTHDF2P1, OXT, UBA52P3, SLC25A5P4, RPF2P1, BCAP31P1, RP11-83M16.3, RPL7P22, GAPDHP39, RP11-333A23.1,
DSCAM, NDUFAF4P2, ATP5MGP3, TUBBP2, RP5-878I13.1, XRCC6P2, SKA2P1, RP11-85G20.1, GNG5B, RP11-477G18.1, HNRNPKP2, ST13P12, RPL9P32, GAPDHP76, HNRNPA1P32, RP11-573G6.2, SDCBPP3, RP11-170M17.2, RP11-382N13.3, RPL17P43, RPL21P71, OSTCP6, GPX6, CFL1P6, SORCS3,
EIF2S2P2, RP4-764D2.1, RP13-926M18.1, CH17-39B16.1, RP11-136I13.1, RPL21P111, RAC1P5, TWF1P1, AC073063.10, PHKA1P1, GAPDHP31, HMGN2P6, CLDN22, RPL13AP23, ACSBG2, C12orf56, RP11-447H19.1, RP11-522B15.6, RPL5P33, SUCLA2P1, NHP2P1, ATP5F1AP3, DCAF13P1, RP4-592A1.2, RP11-62H7.2
